GeneRIF Biological Term Annotations
Organism: Homo sapiens
Source: Harmonizome
Statements describing functions of genes distilled from biomedical publications

HAMP, HFE, TF, TFR2, TFRC (tfr2hfe)
FRYL, KMT2A (fryl; FRY-like.  (NCBI Entrez Gene Database, 285527))
APP, SNCA (x42)
GSTM1, GSTT1 (abvd)
CRTAM, MAGI1, RASGRF2, SDK1 (sdk1; sidekick cell adhesion molecule 1.  (NCBI Entrez Gene Database, 221935))
ILK, SMAD1 (immunoprecipitates)
PRKDC, XRCC3 (xrcc7)
XAF1, XIAP (xaf1a)
CCL2, CYP2C8, XDH (febuxostat)
BAX, BCL2, CASP3, IL1B (ink; The black protective secretion of a cephalopod; The ink is composed mostly of melanin and has been used as the artists pigment, sepia. (BRENDA Tissue and Enzyme Source Ontology, BTO_0000629))
CDH1, CPO, CPOX, CRISPLD2 (cpo)
FLII, LRRFIP1, LRRFIP2, TLR4, UBD (lrrfip2; leucine rich repeat (in FLII) interacting protein 2.  (NCBI Entrez Gene Database, 9209))
MICAL1, MICAL2, STK38, STK4 (mical1; microtubule associated monooxygenase, calponin and LIM domain containing 1.  (NCBI Entrez Gene Database, 64780))
ACOX1, DISC1, GNPAT (gnpat; glyceronephosphate O-acyltransferase. This gene encodes an enzyme located in the peroxisomal membrane which is essential to the synthesis of ether phospholipids. Mutations in this gene are associated with rhizomelic chondrodysplasia punctata. [provided by RefSeq, Jul 2008] (NCBI Entrez Gene Database, 8443))
HDAC2, SETD2 (rpd3s)
CDC73, CTR9, IL6, KMT2A, PAF1, STAT3 (ctr9; CTR9, Paf1/RNA polymerase II complex component. CTR9, parafibromin (CDC73; MIM 607393), LEO1 (MIM 610507), and PAF1 (MIM 610506) form the PAF protein complex, which associates with the RNA polymerase II subunit POLR2A (MIM 180660) and with a histone methyltransferase complex (Rozenblatt-Rosen et al., 2005 [PubMed 15632063]).[supplied by OMIM, Mar 2008] (NCBI Entrez Gene Database, 9646))
CTSG, HLA-DRB1, HLA-DRB3 (fx1)
GTF2H5, PRKCZ, RAD23B, RPA1, XPA, XPC (xpchhr23b)
MIR210, VMP1 (vmp1; vacuole membrane protein 1.  (NCBI Entrez Gene Database, 81671))
RTKN, SEPTIN11, SEPTIN4, SEPTIN9 (rhorhotekinsignaling)
FIGNL1, RAD51, SPIDR (fignl1; fidgetin-like 1.  (NCBI Entrez Gene Database, 63979))
APOE, IDH1, RTN4R (dti)
RNASEL, XPR1 (xpr1; xenotropic and polytropic retrovirus receptor 1.  (NCBI Entrez Gene Database, 9213))
ARMS2, CFH, HTRA1 (del443ins54)
ACSL4, DLG3, IL1RAPL2, RPS6KA6, ZNF711 (xq111q2133)
CTNNB1, DVL1, NKD1, SFRP2, WNT1 (nkd1; naked cuticle homolog 1 (Drosophila). In the mouse, Nkd is a Dishevelled (see DVL1; MIM 601365)-binding protein that functions as a negative regulator of the Wnt (see WNT1; MIM 164820)-beta-catenin (see MIM 116806)-Tcf (see MIM 602272) signaling pathway.[supplied by OMIM, Jun 2003] (NCBI Entrez Gene Database, 85407))
HTR1A, SOD1 (d90a)
TLR1, TLR2 (amphotericin)
FOXL2, GPX1 (polyala)
FCGR3A, FCGR3B (gammariii)
